Gene class: Elevated expression in Fallopian tube cells (cell type (protein)) (part 2 of 2)
Species: Homo sapiens
Database: Human Protein Atlas

Genes, continued:
- RIBC1: (cell type enriched, 123662.5 Intensity)
- CAPSL: (cell type enriched, 9190392.9 Intensity)
- OVGP1: (cell type enriched, 289822699.5 Intensity)
- PLEKHG1: (group enriched, 756191.0 Intensity)
- CEP89 (centrosomal protein 89): (group enriched, 2436467.0 Intensity)
- ZSWIM1 (zinc finger SWIM-type containing 1): (cell type enriched, 13441.6 Intensity)
- MSLN: (cell type enriched, 3745907.3 Intensity)
- IFT38: (cell type enhanced, 3351883.9 Intensity)
- OSCP1: (cell type enriched, 5597791.7 Intensity)
- SPACA9: (cell type enriched, 27870881.5 Intensity)
- STK36: (cell type enriched, 1069178.4 Intensity)
- DYNC2LI1: (cell type enriched, 4060666.3 Intensity)
- NPHP4: (cell type enriched, 26396616.7 Intensity)
- BTBD2: (cell type enhanced, 1174224.1 Intensity)
- HACD4: (cell type enhanced, 463944.7 Intensity)
- CFAP73: (cell type enriched, 2346514.2 Intensity)
- ITPRIP: (cell type enhanced, 3582067.2 Intensity)
- CELSR2: (cell type enhanced, 5702811.4 Intensity)
- CCDC149: (group enriched, 152125.6 Intensity)
- CEP41: (cell type enhanced, 2450154.1 Intensity)
- FOXJ1: (cell type enriched, 1110056.6 Intensity)
- CFAP263 (cilia and flagella associated protein 263): (cell type enriched, 5122117.5 Intensity)
- DLG2 (discs large MAGUK scaffold protein 2): (group enriched, 11841957.3 Intensity)
- DNAH1: (group enriched, 11643277.0 Intensity)
- TTC3: (cell type enhanced, 152442.0 Intensity)
- ERC2: (group enriched, 10834447.1 Intensity)
- SPATA33 (spermatogenesis associated 33): (group enriched, 1635814.7 Intensity)
- MUC4: (cell type enriched, 6766.7 Intensity)
- PDE10A: (cell type enhanced, 307275.6 Intensity)
- DNAH12: (cell type enriched, 711581.1 Intensity)
- OTUD5: (group enriched, 30267.6 Intensity)
- HYLS1: (cell type enriched, 40148.0 Intensity)
- AFAP1L1: (cell type enhanced, 707336.6 Intensity)
- CFAP161: (cell type enriched, 10512817.9 Intensity)
- GPR173 (G protein-coupled receptor 173): (group enriched, 158200.1 Intensity)
- IFT70A: (group enriched, 14394123.8 Intensity)
- IFT22: (cell type enriched, 3241668.8 Intensity)
- GLIS3: (cell type enriched, 29601.9 Intensity)
- LMNTD1: (cell type enriched, 227460.4 Intensity)
- FAM120B: (group enriched, 8038230.5 Intensity)
- C11orf52: (cell type enhanced, 56990.7 Intensity)
- SP140L: (cell type enhanced, 256994.7 Intensity)
- CUEDC1 (CUE domain containing 1): (group enriched, 572657.7 Intensity)
- PUS7: (cell type enhanced, 1823366.9 Intensity)
- LPIN1: (cell type enhanced, 871715.5 Intensity)
- IAPP: (group enriched, 8282706.3 Intensity)
- RSPH14: (cell type enriched, 6362697.6 Intensity)
- CFAP45: (cell type enriched, 21135544.8 Intensity)
- SPATA6L: (cell type enriched, 2381790.4 Intensity)
- GLT1D1: (group enriched, 125628.5 Intensity)
- LRRC74B: (cell type enriched, 481695.8 Intensity)
- CDS1: (cell type enhanced, 1717470.2 Intensity)
- PPP1R35: (group enriched, 104306.2 Intensity)
- RP1: (cell type enriched, 5688735.8 Intensity)
- NEK3: (cell type enhanced, 231386.2 Intensity)
- DCAF16: (group enriched, 190305.7 Intensity)
- KNDC1: (group enriched, 2527194.6 Intensity)
- SENP6: (cell type enriched, 795784.0 Intensity)
- CFAP96: (cell type enriched, 1314948.6 Intensity)
- TCTN2: (cell type enhanced, 3931959.2 Intensity)
- TLR6: (group enriched, 17489.8 Intensity)
- CFAP107 (cilia and flagella associated protein 107): (cell type enriched, 10445942.9 Intensity)
- SPEF1: (cell type enriched, 2237697.5 Intensity)
- TTLL1: (cell type enriched, 60638.5 Intensity)
- ABCG2: (group enriched, 365190.5 Intensity)
- RASGRF1: (cell type enhanced, 3405111.5 Intensity)
- FHAD1: (cell type enriched, 10240273.1 Intensity)
- CEP120: (group enriched, 9048147.0 Intensity)
- CEP128: (cell type enhanced, 10014336.8 Intensity)
- FYB2: (group enriched, 567255.2 Intensity)
- NAALAD2: (group enriched, 162875.6 Intensity)
- RRN3: (cell type enhanced, 472802.4 Intensity)
- ZNF219: (group enriched, 196781.9 Intensity)
- CFAP144: (cell type enriched, 1251184.2 Intensity)
- COL11A1: (group enriched, 326400.3 Intensity)
- FOXO3: (cell type enhanced, 315767.0 Intensity)
- CEP112: (group enriched, 4365047.6 Intensity)
- KIAA0825: (group enriched, 37535.2 Intensity)
- GALNT7: (cell type enhanced, 6130656.2 Intensity)
- PLEKHS1: (cell type enriched, 148357.0 Intensity)
- RPGRIP1L: (cell type enriched, 11220651.2 Intensity)
- RASSF9: (group enriched, 19634.5 Intensity)
- CPM: (cell type enhanced, 10367786.8 Intensity)
- SLC9A8 (solute carrier family 9 member A8): (cell type enhanced, 289469.0 Intensity)
- PIAS3: (group enriched, 225037.7 Intensity)
- CHST4: (cell type enriched, 537262.0 Intensity)
- DZIP1L: (cell type enriched, 5457184.6 Intensity)
- AP1S3: (cell type enhanced, 3950227.0 Intensity)
- TEKT3 (tektin 3): (cell type enriched, 38050983.3 Intensity)
- ODAD4: (cell type enriched, 30388613.5 Intensity)
- SLC4A2: (cell type enhanced, 4091792.5 Intensity)
- EVA1C (eva-1 homolog C): (group enriched, 9385868.2 Intensity)
- SPIN3: (cell type enriched, 592377.7 Intensity)
- MORN5: (cell type enriched, 1367960.6 Intensity)
- CNTLN: (group enriched, 303139.7 Intensity)
- CCDC77: (cell type enriched, 11254612.8 Intensity)
- ARMC2: (cell type enriched, 302245.3 Intensity)
- DPCD: (cell type enriched, 30968165.1 Intensity)
- WDR77: (cell type enhanced, 15081257.5 Intensity)
- RSPH1: (cell type enriched, 21234726.8 Intensity)
- NUBP1: (group enriched, 186503.4 Intensity)
- TTC21B: (cell type enriched, 22697909.0 Intensity)
- USP28: (group enriched, 1757824.0 Intensity)
- LPAR3 (lysophosphatidic acid receptor 3): (cell type enriched, 57026.0 Intensity)
- CROCC: (group enriched, 783615098.8 Intensity)
- CYP2S1: (group enriched, 2969198.3 Intensity)
- DTWD1: (group enriched, 5363.1 Intensity)
- CCDC169: (cell type enriched, 1028711.3 Intensity)
- TMTC4: (group enriched, 324635.9 Intensity)
- CCDC187: (cell type enriched, 14053153.2 Intensity)
- CYP1B1: (group enriched, 316736.8 Intensity)
- WASF3: (group enriched, 202427.2 Intensity)
- STX2: (cell type enhanced, 341774.9 Intensity)
- CUL7: (cell type enhanced, 9727185.5 Intensity)
- SFRP4: (cell type enriched, 3659705.3 Intensity)
- POSTN: (group enriched, 1192556804.4 Intensity)
- DYNLT2B: (cell type enriched, 154149.1 Intensity)
- TMEM8B: (group enriched, 195038.7 Intensity)
- NPAS3: (cell type enriched, 196538.2 Intensity)
- CEP19 (centrosomal protein 19): (cell type enriched, 126222.7 Intensity)
- TTC29: (cell type enriched, 2180342.8 Intensity)
- LCA5L: (cell type enriched, 44480.8 Intensity)
- DNAJC21: (cell type enhanced, 274951.6 Intensity)
- RALGDS: (cell type enriched, 4261.2 Intensity)
- S1PR2: (group enriched, 149935.7 Intensity)
- NEK10: (cell type enriched, 75116.9 Intensity)
- IQCE: (cell type enriched, 4737329.9 Intensity)
- DNAH2: (group enriched, 4949013.5 Intensity)
- SFR1: (cell type enriched, 19755.3 Intensity)
- SPTY2D1 (SPT2 chromatin protein domain containing 1): (group enriched, 745800.0 Intensity)
- KATNAL1: (group enriched, 853639.0 Intensity)
- CCNO: (cell type enriched, 3922.1 Intensity)
- DNAL1: (cell type enriched, 1220524.7 Intensity)
- PTGS1: (group enriched, 24153589.4 Intensity)
- NAF1: (cell type enhanced, 1760971.4 Intensity)
- NARF: (group enriched, 150239.7 Intensity)
- HIC1: (group enriched, 350100.4 Intensity)
- ZNF579: (cell type enhanced, 9578979.4 Intensity)
- ICE2: (cell type enriched, 725507.7 Intensity)
- ESPN: (group enriched, 1633390.1 Intensity)
- CFAP126: (cell type enriched, 1148885.4 Intensity)
- FRMPD2: (cell type enriched, 341563.4 Intensity)
- SAXO2 (stabilizer of axonemal microtubules 2): (cell type enriched, 19965428.6 Intensity)
- C7orf57: (cell type enriched, 4217168.9 Intensity)
- ASNSD1: (group enriched, 10084.6 Intensity)
- RBFOX2: (group enriched, 558193.8 Intensity)
- CEP57: (group enriched, 370938.1 Intensity)
- LPAR2: (cell type enhanced, 226537.0 Intensity)
- OCLN: (group enriched, 5184648.8 Intensity)
- TMTC2: (group enriched, 403903.9 Intensity)
- LRRCC1: (cell type enriched, 89542.2 Intensity)
- UBXN2A (UBX domain protein 2A): (cell type enhanced, 9742.7 Intensity)
- ALDH1A2 (aldehyde dehydrogenase 1 family member A2): (group enriched, 90458668.5 Intensity)
- DVL3: (cell type enhanced, 287449.3 Intensity)
- PLAT: (group enriched, 129396.7 Intensity)
- VANGL1 (VANGL planar cell polarity protein 1): (group enriched, 2408401.8 Intensity)
- TCP11L2: (cell type enriched, 437940.4 Intensity)
- PAX8: (group enriched, 314246.1 Intensity)
- ERICH1: (group enriched, 217234.8 Intensity)
- PPRC1: (group enriched, 29627.0 Intensity)
- ANKRD6: (cell type enriched, 518027.8 Intensity)
- TCEANC2: (group enriched, 25814.3 Intensity)
- DNAAF6: (cell type enriched, 718548.4 Intensity)
- SPATA17 (spermatogenesis associated 17): (cell type enriched, 1075178.6 Intensity)
- MECOM: (cell type enhanced, 708575.9 Intensity)
- DAPK1: (cell type enhanced, 1966966.5 Intensity)
- RIIAD1: (cell type enriched, 35568.8 Intensity)
- DHX35: (cell type enhanced, 1866809.5 Intensity)
- CRY1: (group enriched, 142501.0 Intensity)
- DYNLRB2: (cell type enriched, 107149.9 Intensity)
- DNAAF3: (cell type enriched, 11443119.5 Intensity)
- SMYD4: (cell type enhanced, 262197.6 Intensity)
- USP6NL: (group enriched, 709686.6 Intensity)
- NXF3: (cell type enriched, 437312.0 Intensity)
- OGFOD2: (group enriched, 1677243.4 Intensity)
- DNAH5 (dynein axonemal heavy chain 5): (cell type enriched, 119470407.1 Intensity)
- DRC2: (cell type enriched, 4579646.4 Intensity)
- NACC2: (group enriched, 7578239.1 Intensity)
- APOBEC3F: (cell type enhanced, 11549121.3 Intensity)
- IFT57: (cell type enriched, 7301922.4 Intensity)
- TEKT1: (cell type enriched, 30067606.1 Intensity)
- TSC22D3: (cell type enhanced, 1378819.6 Intensity)
- EFHC2: (cell type enriched, 28078027.9 Intensity)
- ANKRD42: (cell type enriched, 8735764.0 Intensity)
- SPMIP6 (sperm microtubule inner protein 6): (cell type enriched, 407974.9 Intensity)
- XPR1: (group enriched, 213240.6 Intensity)
- IFT122: (cell type enriched, 14215173.4 Intensity)
- IL17RC: (group enriched, 6300549.9 Intensity)
- PCDHGA6: (cell type enriched, 453939.1 Intensity)
- RUVBL2: (cell type enhanced, 201058061.6 Intensity)
- MPZL2: (cell type enhanced, 534552.2 Intensity)
- RINL: (cell type enhanced, 448551.4 Intensity)
- ZRANB3: (group enriched, 217424.3 Intensity)
- BBS2: (group enriched, 2722132.9 Intensity)
- ESR1: (cell type enriched, 880002.7 Intensity)
- FAM227A: (group enriched, 2365985.6 Intensity)
- IFT27 (intraflagellar transport 27): (cell type enriched, 6108966.1 Intensity)
- VTCN1: (group enriched, 189087.9 Intensity)
- KBTBD4: (cell type enhanced, 444380.4 Intensity)
- ERICH5: (cell type enhanced, 1242159.1 Intensity)
- CCDC60: (cell type enriched, 96362.4 Intensity)
- LENG1: (cell type enriched, 1706283.1 Intensity)
- CCDC57: (cell type enriched, 8250571.5 Intensity)
- THADA: (cell type enhanced, 738761.6 Intensity)
- DYNC2I2: (cell type enriched, 4965252.8 Intensity)
- TRIM68: (cell type enriched, 2098578.4 Intensity)
- RASSF6: (cell type enhanced, 220639.4 Intensity)
- RFX3: (group enriched, 2050389.5 Intensity)
- CDC42EP5: (cell type enhanced, 259056.4 Intensity)
- WRN: (group enriched, 324716.9 Intensity)
- EFCAB10: (cell type enriched, 2623047.7 Intensity)
- RAB11FIP4: (group enriched, 102025.2 Intensity)
- DNAAF4 (dynein axonemal assembly factor 4): (cell type enriched, 3830158.5 Intensity)
- DCDC2B: (cell type enriched, 3018771.8 Intensity)
- DALRD3: (group enriched, 120436.0 Intensity)
- CCDC34: (cell type enriched, 577241.4 Intensity)
- CDHR3: (cell type enriched, 4058195.5 Intensity)
- TUBA1B: (group enriched, 267281057.4 Intensity)
- PCM1: (cell type enhanced, 28422983.9 Intensity)
- DUSP11: (group enriched, 857443.5 Intensity)
- INSL4: (cell type enriched, 39942.6 Intensity)
- DRC4: (cell type enriched, 31163175.2 Intensity)
- PSMG4: (cell type enhanced, 1029569.5 Intensity)
- MAGEH1: (group enriched, 543336.9 Intensity)
- MRGPRF: (group enriched, 429782.7 Intensity)
- LIAT1: (cell type enriched, 236924.8 Intensity)
- DGCR2: (cell type enhanced, 192912.9 Intensity)
- GRAP2: (cell type enriched, 65361789.0 Intensity)
- CFAP95: (cell type enriched, 4654044.4 Intensity)
- TJP3: (group enriched, 15121654.7 Intensity)
- IFT52 (intraflagellar transport 52): (cell type enriched, 8167492.4 Intensity)
- TCTN3: (cell type enhanced, 1871646.1 Intensity)
- EHF (ETS homologous factor): (group enriched, 3492266.8 Intensity)
- MAF1: (cell type enhanced, 223886.8 Intensity)
- BRCA1 (BRCA1 DNA repair associated): (group enriched, 247700.1 Intensity)
- AGBL5: (group enriched, 25658.3 Intensity)
- CFAP36: (cell type enhanced, 759974.8 Intensity)
- CSPP1: (cell type enriched, 1993246.4 Intensity)
- BBS5: (cell type enhanced, 1559253.0 Intensity)
- ZNF444: (cell type enriched, 4762.6 Intensity)
- CFAP299: (cell type enriched, 1436436.6 Intensity)
- ZBTB40: (cell type enhanced, 338096.3 Intensity)
- P4HTM: (cell type enhanced, 1037594.7 Intensity)
- SRGAP3: (group enriched, 5193602.0 Intensity)
- MAPK15: (cell type enriched, 4781134.4 Intensity)
- TMBIM4: (group enriched, 11794.5 Intensity)
- PRKCZ: (cell type enhanced, 632839.3 Intensity)
- ANKRD65: (cell type enriched, 12028777.1 Intensity)
- POT1: (cell type enhanced, 263245.3 Intensity)
- CEP20: (cell type enriched, 2088449.6 Intensity)
- CAPS2: (cell type enriched, 1167226.4 Intensity)
- RIPK4: (cell type enhanced, 149070.9 Intensity)
- JUND: (group enriched, 49434.9 Intensity)
- CFAP100: (cell type enriched, 922192.5 Intensity)
- DNAH7: (cell type enriched, 27575106.7 Intensity)
- FAIM: (group enriched, 684346.7 Intensity)
- TXNIP: (cell type enhanced, 882603.2 Intensity)
- VWA3A: (cell type enriched, 5142397.3 Intensity)
- RWDD2B: (group enriched, 231786.2 Intensity)
- CFAP52: (cell type enriched, 33308131.8 Intensity)
- TMEM218: (cell type enriched, 288819.2 Intensity)
- MYO7B: (group enriched, 50271938.3 Intensity)
- CDC42EP4: (cell type enhanced, 4596572.4 Intensity)
- PTAR1: (cell type enhanced, 2952945.5 Intensity)
- ANAPC16: (group enriched, 929939.3 Intensity)
- ADGRA3: (cell type enriched, 76146.4 Intensity)
- ZNF146: (group enriched, 409867.3 Intensity)
- AMOT: (group enriched, 289940.9 Intensity)
- STRADA: (cell type enriched, 1601024.1 Intensity)
- FAM111A: (group enriched, 100769.2 Intensity)
- IQCC (IQ motif containing C): (cell type enriched, 10275.4 Intensity)
- TRPM4: (group enriched, 2592757.4 Intensity)
- GLB1L2: (group enriched, 499748.0 Intensity)
- PRICKLE2: (cell type enhanced, 545700.8 Intensity)
- ECT2L (epithelial cell transforming 2 like): (cell type enriched, 16321239.5 Intensity)
- IFT80: (cell type enriched, 9427521.8 Intensity)
- GRAMD2B: (cell type enhanced, 2297232.8 Intensity)
- CCDC181: (cell type enriched, 9054578.3 Intensity)
- ENKUR: (cell type enriched, 6820766.1 Intensity)
- SLC5A3: (group enriched, 57560.3 Intensity)
- KIZ: (cell type enriched, 186644.4 Intensity)
- CEP78: (group enriched, 4581383.1 Intensity)
- DUS3L: (cell type enhanced, 1505790.0 Intensity)
- CCDC158: (cell type enriched, 13025.8 Intensity)
- PARD6B: (cell type enhanced, 2867385.4 Intensity)
- FSD1L: (group enriched, 2729712.0 Intensity)
- STX3: (cell type enhanced, 21065875.4 Intensity)
- ADGRL3: (group enriched, 13042781.1 Intensity)
- KDM5B: (cell type enhanced, 816576.4 Intensity)
- DRC1: (cell type enriched, 21691576.4 Intensity)
- MYCBPAP (MYCBP associated protein): (cell type enriched, 3907973.9 Intensity)
- GRK3: (cell type enhanced, 948456.0 Intensity)
- LCA5: (cell type enriched, 2461046.3 Intensity)
- POLR3B: (cell type enhanced, 859265.2 Intensity)
- LGR4: (cell type enhanced, 186056.6 Intensity)
- ANKLE1 (ankyrin repeat and LEM domain containing 1): (cell type enriched, 77110.4 Intensity)
- ATRIP: (group enriched, 1044446.4 Intensity)
- SEMA3F: (group enriched, 76049.8 Intensity)
- CYB5D1 (cytochrome b5 domain containing 1): (cell type enriched, 3042628.8 Intensity)
- CARD10: (cell type enhanced, 263739.9 Intensity)
- KATNIP: (cell type enriched, 2233714.0 Intensity)
- AKAP14 (A-kinase anchoring protein 14): (cell type enriched, 8338.1 Intensity)
- STOX1: (cell type enriched, 11681.0 Intensity)
- PIBF1: (cell type enhanced, 8357019.2 Intensity)
- CFAP97: (cell type enriched, 1932274.3 Intensity)
- IFT25: (cell type enhanced, 24212698.3 Intensity)
- UBXN10: (cell type enriched, 8106985.1 Intensity)
- SLFN13: (group enriched, 300567.3 Intensity)
- NECTIN3: (group enriched, 15335.9 Intensity)
- CFAP20: (cell type enriched, 40310549.7 Intensity)
- TOX4: (group enriched, 324341.0 Intensity)
- AKIP1: (cell type enriched, 1275306.8 Intensity)
- LPAR1: (cell type enhanced, 1036529.9 Intensity)
- PRKCI: (cell type enhanced, 4746865.5 Intensity)
- MINDY4: (group enriched, 675313.5 Intensity)
- WDR73: (cell type enhanced, 536240.1 Intensity)
- EFHB: (cell type enriched, 4448876.2 Intensity)
- SNTN: (cell type enriched, 3368433.4 Intensity)
- SNAPC1: (cell type enriched, 374032.6 Intensity)
- IFT54: (cell type enriched, 7880739.4 Intensity)
- MBTPS1: (group enriched, 253608.8 Intensity)
- FBXL8: (cell type enhanced, 7703761.0 Intensity)
- NXNL2: (cell type enriched, 226557.3 Intensity)
- IKBKE: (group enriched, 1241858.2 Intensity)
- EEPD1: (cell type enhanced, 392184.1 Intensity)
- CACHD1: (cell type enhanced, 2116239.3 Intensity)
- RELB: (cell type enhanced, 2235157.8 Intensity)
- MIIP: (group enriched, 579004.9 Intensity)
- CEP68: (group enriched, 1313457.2 Intensity)
- ZNF234 (zinc finger protein 234): (cell type enriched, 964496.1 Intensity)
- NKPD1: (group enriched, 31123.1 Intensity)
- DYRK2: (group enriched, 12415748.8 Intensity)
- CEP76: (cell type enriched, 2023816.7 Intensity)
- BICD1: (cell type enhanced, 1220920.5 Intensity)
- PSG2: (group enriched, 27200581.5 Intensity)
- ANAPC10: (cell type enhanced, 44749.7 Intensity)
- CCDC88C (coiled-coil and HOOK domain protein 88C): (group enriched, 7261697.3 Intensity)
- CEP295: (cell type enriched, 306098.1 Intensity)
- CMTM6 (CKLF like MARVEL transmembrane domain containing 6): (cell type enhanced, 1490248.8 Intensity)
- IGSF9: (group enriched, 337029.9 Intensity)
- CDC14A: (group enriched, 502479.3 Intensity)
- ANKZF1: (cell type enhanced, 2534866.1 Intensity)
- CFAP300: (cell type enriched, 2774471.9 Intensity)
- PIGB: (group enriched, 115808.6 Intensity)
- PLA2G4A: (cell type enhanced, 11218493.3 Intensity)
- C19orf44: (cell type enriched, 196040.7 Intensity)
- TKTL2: (group enriched, 16695667.1 Intensity)
- HOXB4: (cell type enriched, 6741.3 Intensity)
- AKNA: (group enriched, 4512972.2 Intensity)
- PM20D2: (cell type enhanced, 3788223.3 Intensity)
- CRABP2: (group enriched, 6173864.8 Intensity)
- MAK: (cell type enriched, 6642201.5 Intensity)
- SCARA3 (scavenger receptor class A member 3): (group enriched, 337331.0 Intensity)
- KIF6: (cell type enriched, 1123734.0 Intensity)
- CEP63: (group enriched, 1112949.0 Intensity)
- TMEM17: (group enriched, 299164.7 Intensity)
- ARHGAP18: (cell type enhanced, 65765823.6 Intensity)
- NICN1: (group enriched, 291111.7 Intensity)
- SUPT20H: (cell type enhanced, 671064.7 Intensity)
- C21orf58: (cell type enriched, 582522.8 Intensity)
- SPATA6: (cell type enriched, 16389328.1 Intensity)
- SACK1E: (group enriched, 63578.9 Intensity)
- CFAP69: (cell type enriched, 21403502.1 Intensity)
- LGR5: (cell type enriched, 157317.5 Intensity)
- GSDMB: (cell type enriched, 128111.4 Intensity)
- C2orf81 (chromosome 2 open reading frame 81): (cell type enriched, 752862.6 Intensity)
- ZFP92: (group enriched, 323747.6 Intensity)
- ATF6B: (group enriched, 459927.6 Intensity)
- MKS1: (cell type enriched, 1351840.6 Intensity)
- NPR2: (group enriched, 135775.8 Intensity)
- CCDC69: (cell type enhanced, 1168395.3 Intensity)
- GRIK5: (group enriched, 403759.7 Intensity)
- RNF216: (cell type enhanced, 378998.6 Intensity)
- POLR3E: (cell type enhanced, 1998493.3 Intensity)
- KICS2: (group enriched, 176741.8 Intensity)
- ZKSCAN8: (group enriched, 279753.1 Intensity)
- CFAP47: (cell type enhanced, 642830.2 Intensity)
- TNFSF10: (cell type enhanced, 1315582.5 Intensity)
- RAI1: (group enriched, 632971.5 Intensity)
- IFI44: (group enriched, 64335.2 Intensity)
- DEUP1: (cell type enriched, 286382.6 Intensity)
- SDK2: (group enriched, 2352072.9 Intensity)
- CIMIP1 (ciliary microtubule inner protein 1): (cell type enriched, 146389.9 Intensity)
- SLC39A1: (group enriched, 74125.8 Intensity)
- INPP5E: (cell type enhanced, 540896.6 Intensity)
- DTHD1: (cell type enriched, 6521759.2 Intensity)
- CEP104: (group enriched, 36678.6 Intensity)
- KLHL32: (cell type enriched, 116565.3 Intensity)
- LATS1: (cell type enriched, 2103042.4 Intensity)
- LYVE1: (group enriched, 81877.6 Intensity)
- VPS13B: (cell type enhanced, 3132941.4 Intensity)
- FAM81B: (cell type enriched, 2506511.3 Intensity)
- MOSPD1: (cell type enriched, 226885.7 Intensity)
- KLHDC10: (group enriched, 868229.9 Intensity)
- NEK8: (group enriched, 93413.0 Intensity)
- MINDY2: (cell type enhanced, 493505.5 Intensity)
- PRXL2B: (cell type enhanced, 8520757.7 Intensity)
- NME5: (cell type enriched, 16719614.1 Intensity)
- DLX5: (cell type enriched, 17002.2 Intensity)
- CFAP141 (cilia and flagella associated protein 141): (cell type enriched, 358100.4 Intensity)
- LRRC51: (cell type enriched, 269177.6 Intensity)
- DCBLD2: (group enriched, 155124.9 Intensity)
- CES4A (carboxylesterase 4A): (group enriched, 336521.7 Intensity)
- BBS1: (cell type enhanced, 10338983.6 Intensity)
- IFT70B: (group enriched, 4953172.6 Intensity)
- RUVBL1: (cell type enhanced, 156457154.0 Intensity)
- WDR35: (cell type enriched, 17778695.0 Intensity)
- TIPE1: (cell type enhanced, 2042633.4 Intensity)
- SUCO: (cell type enhanced, 315168.4 Intensity)
- CD248: (cell type enhanced, 1369131.4 Intensity)
- CC2D2A: (group enriched, 3888642.0 Intensity)
- ITPKC (inositol-trisphosphate 3-kinase C): (cell type enhanced, 41372.8 Intensity)
- NUDC: (cell type enhanced, 70859870.6 Intensity)
- HOATZ: (cell type enriched, 885805.6 Intensity)
- CIMIP2B: (cell type enriched, 5522196.2 Intensity)
- CCDC40: (cell type enriched, 23940875.2 Intensity)
- ZNF608: (cell type enriched, 356310.3 Intensity)
- DNAL4: (cell type enriched, 535924.4 Intensity)
- SLC18B1: (cell type enhanced, 293154.1 Intensity)
- CCP110: (group enriched, 3705023.6 Intensity)
- ELMOD1: (group enriched, 1424426.2 Intensity)
- TMEM94: (cell type enhanced, 1030842.6 Intensity)
- KCNRG: (cell type enriched, 3429631.6 Intensity)
- LRRC17: (cell type enhanced, 1507294.9 Intensity)
- RTTN (rotatin): (group enriched, 355556.1 Intensity)
- WHRN: (group enriched, 42100.1 Intensity)
- RPS26: (cell type enhanced, 244783.8 Intensity)
- SH3D19 (SH3 domain containing 19): (cell type enhanced, 1874100.5 Intensity)
- REDIC1: (group enriched, 14541.7 Intensity)
- TOGARAM1: (cell type enhanced, 625531.0 Intensity)
- FAM161A: (group enriched, 2296135.4 Intensity)
- KLHL14: (cell type enhanced, 1280215.6 Intensity)
- TTC8 (tetratricopeptide repeat domain 8): (cell type enhanced, 583075.5 Intensity)
- LRRK1: (group enriched, 10682498.1 Intensity)
- NME7: (cell type enriched, 21601530.6 Intensity)
- ATP8B2: (group enriched, 11328.7 Intensity)
- CIBAR1: (cell type enhanced, 11062641.6 Intensity)
- ANO1: (cell type enhanced, 4032129.5 Intensity)
- SCGB2A1: (group enriched, 314661.1 Intensity)
- SENP2: (group enriched, 146225.4 Intensity)
- SPARCL1: (group enriched, 4453494.0 Intensity)
- FBXO21: (cell type enhanced, 14819418.0 Intensity)
- CEP70: (cell type enriched, 2621921.5 Intensity)
- DLEC1: (cell type enriched, 7265362.7 Intensity)
- PMS1: (group enriched, 1266781.3 Intensity)
- CFAP74: (cell type enriched, 973818.7 Intensity)
- RBBP8: (group enriched, 207230.0 Intensity)
- SERINC5 (serine incorporator 5): (cell type enhanced, 6683067.7 Intensity)
- CEP85: (cell type enhanced, 32231.0 Intensity)
- KCNS1: (cell type enriched, 385359.7 Intensity)
- DYNLT4: (cell type enriched, 1470678.7 Intensity)
- RIOK2: (group enriched, 464626.9 Intensity)
- TRIM27: (cell type enhanced, 1616731.4 Intensity)
- PAIP2: (group enriched, 560471.8 Intensity)
- SAV1: (group enriched, 6902.7 Intensity)
- PBX1: (group enriched, 5995957.7 Intensity)
- DYNC2I1: (cell type enhanced, 7466323.4 Intensity)
- ZBTB33: (group enriched, 247226.1 Intensity)
- CHCHD5: (group enriched, 171516.2 Intensity)
- DRC7: (cell type enriched, 2262544.6 Intensity)
- SPEF2: (cell type enriched, 3979301.4 Intensity)
- MEGF9: (group enriched, 313031.9 Intensity)
- SOX6: (cell type enriched, 158128.3 Intensity)
- FEM1B: (group enriched, 51020.6 Intensity)
- TSNAXIP1: (cell type enriched, 43224.7 Intensity)
- SPATA18: (cell type enriched, 201305418.1 Intensity)
- WWC2: (cell type enhanced, 1191650.5 Intensity)
- IGDCC4: (group enriched, 554708.5 Intensity)
- ZC3H12C: (cell type enriched, 68292.4 Intensity)
- TEKT2: (cell type enriched, 29220116.1 Intensity)
- ZBTB7C: (group enriched, 32664.4 Intensity)
- DCAF12L1 (DDB1 and CUL4 associated factor 12 like 1): (cell type enriched, 920468.8 Intensity)
- PABIR2: (group enriched, 151584.7 Intensity)
- IGLL5 (immunoglobulin lambda like polypeptide 5): (cell type enhanced, 43330998.9 Intensity)
- JAGN1: (cell type enhanced, 517801.8 Intensity)
- WDR90: (group enriched, 1741373.9 Intensity)
- EFCAB11: (cell type enriched, 8113.2 Intensity)
- CNTRL: (group enriched, 10543262.3 Intensity)
- HOXD8: (group enriched, 427649.1 Intensity)
- ST6GALNAC2: (cell type enriched, 928346.3 Intensity)
- FAS: (cell type enhanced, 463545.3 Intensity)
- SLC44A3: (cell type enhanced, 1481617.4 Intensity)
- ATAD2: (group enriched, 870030.5 Intensity)
- EFCAB7: (cell type enhanced, 891557.2 Intensity)
- CFAP276: (cell type enriched, 7630922.4 Intensity)
- ANKRD12 (ankyrin repeat domain 12): (cell type enhanced, 782024.9 Intensity)
- VWA7: (group enriched, 440268.5 Intensity)
- FANK1: (group enriched, 2760639.8 Intensity)
- DNAAF19: (group enriched, 1563503.0 Intensity)
- LRRC71 (leucine rich repeat containing 71): (cell type enriched, 4616121.6 Intensity)
- FAM161B (FAM161 centrosomal protein B): (cell type enriched, 2830309.3 Intensity)
- TEKT4: (cell type enriched, 34564137.8 Intensity)
- SAMD13: (cell type enriched, 31339.8 Intensity)
- BEND7 (BEN domain containing 7): (cell type enhanced, 346505.8 Intensity)
- CDK10: (cell type enhanced, 82747.0 Intensity)
- CENPA: (cell type enhanced, 971416.1 Intensity)
- UBXN11: (group enriched, 1911497.9 Intensity)
- GORASP1: (cell type enhanced, 1990488.7 Intensity)
- DRC5 (dynein regulatory complex subunit 5): (cell type enriched, 3304655.4 Intensity)
- DZANK1: (cell type enriched, 8656889.7 Intensity)
- SLC35A2 (solute carrier family 35 member A2): (cell type enhanced, 332703.8 Intensity)
- ANKRD66: (cell type enriched, 855008.1 Intensity)
- DNAH9 (dynein axonemal heavy chain 9): (cell type enriched, 96606726.7 Intensity)
- SPAG8: (cell type enriched, 2368730.9 Intensity)
- CASP4: (cell type enhanced, 850306.6 Intensity)
- LRRC56: (cell type enriched, 70402.3 Intensity)
- LRGUK: (cell type enriched, 1685045.0 Intensity)
- PKNOX1: (group enriched, 199508.7 Intensity)
- ODF2: (cell type enriched, 28948224.0 Intensity)
- CFAP77: (cell type enriched, 17318243.6 Intensity)
- NR2C1: (group enriched, 139491.6 Intensity)
- CABCOCO1: (cell type enriched, 439811.1 Intensity)
- C1orf87: (cell type enriched, 34709696.4 Intensity)
- WDR38: (cell type enriched, 2598888.5 Intensity)
- ASB7: (cell type enhanced, 5400.0 Intensity)
- PPIL6: (cell type enriched, 3176517.3 Intensity)
- CFAP44: (cell type enriched, 6171458.6 Intensity)
- MBOAT1: (group enriched, 479075.2 Intensity)
- PACRGL: (cell type enriched, 413728.4 Intensity)
- PDRG1: (cell type enhanced, 465096.9 Intensity)
- CEP162: (cell type enriched, 1696357.1 Intensity)
- IQUB: (cell type enriched, 3005849.0 Intensity)
- MAP3K21 (mitogen-activated protein kinase kinase kinase 21): (cell type enhanced, 5845274.1 Intensity)
- ZNF830: (cell type enhanced, 548853.0 Intensity)
- KIF18A: (group enriched, 37793.2 Intensity)
- EFCAB6: (cell type enriched, 7253476.9 Intensity)
- DYNC2H1 (dynein cytoplasmic 2 heavy chain 1): (cell type enriched, 85846435.5 Intensity)
- GALNT15: (cell type enriched, 462516.3 Intensity)
- CTC1: (cell type enriched, 835058.9 Intensity)
- CDNF: (group enriched, 270241.1 Intensity)
- RASSF7: (group enriched, 178976.1 Intensity)
- CFAP221: (cell type enriched, 826796.4 Intensity)
- CFAP97D2: (cell type enriched, 44139.9 Intensity)
- CFAP65: (cell type enriched, 5808427.6 Intensity)
- CSTPP1: (group enriched, 833366.5 Intensity)
- USP53: (cell type enriched, 906651.2 Intensity)
